# kinesin complex

Organism: Caenorhabditis elegans
Source: Gene Ontology annotations
Aspect: cellular component
Evidence codes: IBA biological aspect of ancestor; IDA direct assay; IEA electronic annotation

Any complex that includes a dimer of molecules from the kinesin superfamily, a group of related proteins that contain an extended region of predicted alpha-helical coiled coil in the main chain that likely produces dimerization. The native complexes of several kinesin family members have also been shown to contain additional peptides, often designated light chains as all of the noncatalytic subunits that are currently known are smaller than the chain that contains the motor unit. Kinesin complexes generally possess a force-generating enzymatic activity, or motor, which converts the free energy of the gamma phosphate bond of ATP into mechanical work.

Genes annotated directly (5):
- kap-1 (Kinesin-associated protein): part of, IEA
- klc-1 (Kinesin light chain): part of, IEA
- klc-2 (Kinesin light chain): part of, IEA
- osm-3 (Osmotic avoidance abnormal protein 3): part of, IDA PMID:17000880; IBA
- unc-116 (Kinesin heavy chain): part of, IBA; IEA

Genes annotated directly: part of, IBA (13):
- klp-11 (Kinesin-like protein)
- klp-12 (Kinesin-like protein klp-12)
- klp-13 (Kinesin-like protein)
- klp-15 (Kinesin motor domain-containing protein)
- klp-18 (Kinesin motor domain-containing protein)
- klp-19 (Kinesin-like protein klp-19)
- klp-20 (Kinesin-like protein klp-20)
- klp-4 (Kinesin motor domain-containing protein)
- klp-6 (Kinesin-like protein)
- klp-7 (Kinesin-like protein)
- nud-2 (Protein nud-2)
- unc-104 (Kinesin-like protein unc-104)
- zen-4 (Kinesin-like protein)

Further genes annotated to more specific terms (1):
- kca-1 (Kinesin Cargo Adaptor)

Identifier: GO:0005871
Parent terms: is a microtubule associated complex
Child terms with annotated genes: kinesin I complex (3); kinesin II complex (3)
